Gene set: PMC9882319-media-21.csv--tonsil Up Genes 155
Species: Homo sapiens
Database: Enrichr library Rummagene signatures
Study: PMC9882319
Set type: gene sets mined from supplementary tables of open-access papers
Resource: https://rummagene.com/

Labelled up (136):
NKX2-3, MEIS1, SERPINB1, GMDS, SH3BGRL2, SHROOM4, WNT9A, FAM3B, SRPX2, ANO1, GNA14, CLDN10, DPYSL3, ADH7, PLAC8, LPAR6, ERO1B, CDH26, PAPPA, PPP1R16B, NMU, TF, VLDLR, CYP2E1, AMTN,
PALMD, TRNP1, SERPINB9, NHERF1, PAQR8, POSTN, NDN, SLC60A1, GPC4, CGNL1, PAX1, SORBS2, TRIL, TMEM171, PPARGC1A, ATP13A4, ADAM28, AGMO, C5AR2, ARSI, PPP1R9A, EDIL3, RGS10, RASSF4, RNF128,
FAM171A2, SESN3, CYP2C18, MYCN, PTPRJ, RAB27A, FAM3D, PLA2G7, ALCAM, ROBO2, NTN1, ALAD, DEPTOR, NEURL1B, SLC2A13, ARHGAP20, LMO4, LYZ, CCL20, HCAR3, ESAM, SIM2, ENPP5, TDRD6, SNTB1,
RNF183, CYP2C9, ST6GALNAC1, STOX2, CYP2S1, CCNJL, HSPA2, LRRC32, PTPRD, TENT5B, SH3GL3, HEY2, ARL14, IL13RA1, IL36A, BCAS1, FAM149A, PLEK, POU2AF1, IL34, SLC11A2, CPE, PLA2G2A, ID4, GLCE,
SDR16C5, PAX9, IGF2BP3, FOXE1, SNCA, LRG1, CYP2C19, SYNE2, TRPV4, GALNT13, SULT1B1, ARMH4, IL2RG, GPR183, SOX2, TMEM163, MAOB, IL1RN, ATP1B1, PDZD2, TRIM6, CXCL17, ARHGAP28, SLC1A1, DYNAP,
WIPF1, ATP6V0A4, MGLL, TSPAN18, FIBIN, TMPRSS11A, OCA2, HCAR2, FOLR1, TSPAN6, TMEM132B
